Organism: Homo sapiens
Source: Alliance of Genome Resources disease annotations
Evidence codes: IAGP association of genotype and phenotype; IEA electronic annotation

Associated genes (1):
- GDF5 (growth differentiation factor 5): implicated via orthology, IEA based on Gdf5 (Mmu) | implicated, IAGP PMID:25092592; IAGP PMID:14735582; IAGP PMID:23812741; 1 more

Disease: brachydactyly type C
A brachydactyly characterized by rachymesophalangy of the index, middle and little fingers, hyperphalangy of the index and middle finger, and shortening of the 1st metacarpal that has material basis in heterozygous mutation in the GDF5 gene on chromosome 20q11.
Identifier: DOID:0110970
Synonyms: BDC; brachydactyly, Haws type
Parent terms: is a brachydactyly; is a autosomal dominant disease
